Organism: Mus musculus
Source: Rat Genome Database disease ontology annotations
Evidence codes: IAGP association of genotype and phenotype; ISO sequence orthology

Genes annotated directly (3):
- Il1r1 (interleukin 1 receptor, type I): ISO from CTD
- Pstpip2 (proline-serine-threonine phosphatase-interacting protein 2): IAGP from MouseDO
- Tert (telomerase reverse transcriptase): ISO from ClinVar PMID:25741868

Genes annotated directly: ISO from ClinVar (4):
- Acyp2 (acylphosphatase 2, muscle type)
- Mlkl (mixed lineage kinase domain-like)
- Mynn (myoneurin)
- Zbtb46 (zinc finger and BTB domain containing 46)

Further genes annotated to more specific terms (3):
Il1rn, Lpin2, Nfkbia

Disease: chronic recurrent multifocal osteomyelitis
An osteomyelitis characterized by multiple foci of painful swelling of bones, mainly in the metaphyses of the long bones, in addition to the pelvis, the shoulder girdle and the spine.
Identifier: DOID:0060645
Synonyms: chronic multifocal osteomyelitis; chronic osteomyelitis; CMO; CRMO
Parent terms: is a spinal disease; is a osteomyelitis
Child terms with annotated genes: Majeed syndrome (1); interleukin-1 receptor antagonist deficiency (2); Chronic recurrent multifocal osteomyelitis 3 (1)
